# 22q11 Deletion Syndrome

Organism: Mus musculus
Source: Rat Genome Database disease ontology annotations
Evidence codes: IMP mutant phenotype; ISO sequence orthology

Condition with a variable constellation of phenotypes due to deletion polymorphisms at chromosome location 22q11. It encompasses several syndromes with overlapping abnormalities including the DIGEORGE SYNDROME, VELOCARDIOFACIAL SYNDROME, and CONOTRUNCAL AMOMALY FACE SYNDROME. In addition, variable developmental problems and schizoid features are also associated with this syndrome. (From BMC Med Genet. 2009 Feb 25;10:16) Not all deletions at 22q11 result in the 22q11deletion syndrome.

Genes annotated directly (3):
- Fgf8 (fibroblast growth factor 8): ISO from CTD PMID:12223415
- Six1 (sine oculis-related homeobox 1): IMP PMID:21364285
- Tbx1 (T-box 1): IMP PMID:16452092

Further genes annotated to more specific terms (29):
- Plxnd1 (plexin D1)
- Hoxa3 (homeobox A3)
- Chrd (chordin)
- Kat6a (K(lysine) acetyltransferase 6A)
- Dgcr2 (DiGeorge syndrome critical region gene 2)
- Hnf1a (HNF1 homeobox A)
- Abca3 (ATP-binding cassette, sub-family A member 3)
- Ess2 (ess-2 splicing factor)
- Trp53 (transformation related protein 53)
- Zfp366 (zinc finger protein 366)
- Tgfbr2 (transforming growth factor, beta receptor II)
- Dgcr8 (DGCR8, microprocessor complex subunit)
- Dvl1 (dishevelled segment polarity protein 1)
- Trappc10 (trafficking protein particle complex 10)
- Foxn1 (forkhead box N1)
- Ednra (endothelin receptor type A)
- Tert (telomerase reverse transcriptase)
- Vegfa (vascular endothelial growth factor A)
- Arvcf (armadillo repeat gene deleted in velocardiofacial syndrome)
- Crkl (Crk like proto-oncogene, adaptor protein)
- Prickle1 (prickle planar cell polarity protein 1)
- Dock1 (dedicator of cytokinesis 1)
- Dicer1 (dicer 1, ribonuclease type III)
- Ufd1 (ubiquitin recognition factor in ER-associated degradation 1)
- Aldh1a2 (aldehyde dehydrogenase family 1, subfamily A2)
- Comt (catechol-O-methyltransferase)
- Ndst1 (N-deacetylase/N-sulfotransferase (heparan glucosaminyl) 1)
- Mapk1 (mitogen-activated protein kinase 1)
- Dgcr6 (DiGeorge syndrome critical region gene 6)

Identifier: DOID:9001460
Synonyms: 22q11 Deletion Syndromes
Parent terms: is a chromosomal deletion syndrome; is a hypoparathyroidism; is a congenital heart disease; is a Lymphatic Abnormalities; is a Multiple Abnormalities; is a Craniofacial Abnormalities
Child terms with annotated genes: chromosome 22q11.2 deletion syndrome, distal (1); DiGeorge syndrome (26); velocardiofacial syndrome (8)
